Organism: Saccharomyces cerevisiae S288C
Source: Saccharomyces Genome Database phenotype annotations (part 1 of 3)

Genes whose perturbation gives this phenotype (616):
- PRT1 (translation initiation factor eIF3 core subunit b): overexpression, systematic mutation set, UV (80J/m2), exacerbates toxicity PMID:27693355
- YDR124W: overexpression, systematic mutation set, UV (80J/m2), exacerbates toxicity PMID:27693355
- ASM4: overexpression, systematic mutation set, UV (80J/m2), exacerbates toxicity PMID:27693355
- HAP4: null, homozygous diploid, competitive growth, high sensitivity, three or more relative fitness ratios below 0.92 PMID:12149442; overexpression, systematic mutation set, UV (80J/m2), exacerbates toxicity PMID:27693355
- PPZ2: overexpression, systematic mutation set, UV (80J/m2), exacerbates toxicity PMID:27693355
- DFP1: null, homozygous diploid, competitive growth, weak sensitivity, one relative fitness ratio below 0.92 PMID:12149442
- UBC4: null, homozygous diploid, competitive growth, UV irradiation (288 J/cm2) PMID:16738548
- SLF1: overexpression, systematic mutation set, UV (80J/m2), exacerbates toxicity PMID:27693355
- XRS2: null, homozygous diploid, systematic mutation set, UV irradiation (100 J/m2), moderate growth defect PMID:16729036; null, classical genetics PMID:17785441
- AZF1: overexpression, systematic mutation set, UV (80J/m2), exacerbates toxicity PMID:27693355
- VAM3: null, systematic mutation set, UV irradiation (254 nm) PMID:15469827
- SEO1: overexpression, systematic mutation set, UV (80J/m2), exacerbates toxicity PMID:27693355
- SWA2: overexpression, systematic mutation set, UV (80J/m2), exacerbates toxicity PMID:27693355
- RPN12 (proteasome regulatory particle lid subunit RPN12): conditional, classical genetics PMID:8143766
- YIL055C: overexpression, systematic mutation set, UV (80J/m2), exacerbates toxicity PMID:27693355
- RAD51: reduction of function, classical genetics PMID:80746; null, classical genetics, UV (25J/m2) PMID:45608; reduction of function, classical genetics PMID:4606119; 2 more
- BUD8: overexpression, systematic mutation set, UV (80J/m2), exacerbates toxicity PMID:27693355
- RIC1: null, systematic mutation set, UV irradiation (254 nm) PMID:15469827
- YBL029W: overexpression, systematic mutation set, UV (80J/m2), exacerbates toxicity PMID:27693355
- SKP2: overexpression, systematic mutation set, UV (80J/m2), exacerbates toxicity PMID:27693355
- VMA6: null, classical genetics PMID:17093137
- GRR1: null, systematic mutation set, UV irradiation (254 nm) PMID:15469827; overexpression, systematic mutation set, UV (80J/m2), exacerbates toxicity PMID:27693355
- GTA1: overexpression, systematic mutation set, UV (80J/m2), exacerbates toxicity PMID:27693355
- ADH1: null, systematic mutation set, UV irradiation (254 nm) PMID:15469827
- CBF2: overexpression, systematic mutation set, UV (80J/m2), exacerbates toxicity PMID:27693355
- FRK1: overexpression, systematic mutation set, UV (80J/m2), exacerbates toxicity PMID:27693355
- MGM1: null, homozygous diploid, competitive growth, weak sensitivity, one relative fitness ratio below 0.92 PMID:12149442
- SKN7: overexpression, systematic mutation set, UV (80J/m2), exacerbates toxicity PMID:27693355
- RAD2: reduction of function, classical genetics PMID:339064; reduction of function, classical genetics PMID:6366519; null, classical genetics PMID:6392021; 9 more
- ERG6: null, systematic mutation set, UV irradiation (254 nm) PMID:15469827
- RAD10: reduction of function, classical genetics PMID:80746; null, classical genetics, sensitive PMID:368573; null, homozygous diploid, competitive growth, sensitive to both UVB and UVC irradiation PMID:11606770; 2 more
- AEP3 (Aep3p): null, homozygous diploid, competitive growth, weak sensitivity, one relative fitness ratio below 0.92 PMID:12149442
- SFI1: overexpression, systematic mutation set, UV (80J/m2), exacerbates toxicity PMID:27693355
- MDM30: null, homozygous diploid, competitive growth, weak sensitivity, one relative fitness ratio below 0.92 PMID:12149442; overexpression, systematic mutation set, UV (80J/m2), exacerbates toxicity PMID:27693355
- CDC6: overexpression, systematic mutation set, UV (80J/m2), exacerbates toxicity PMID:27693355
- SLI15: overexpression, systematic mutation set, UV (80J/m2), exacerbates toxicity PMID:27693355
- MGM101: conditional, classical genetics, elevated temperature (37°C), irradiation specifically affects the mtDNA; measured by respiratory deficiency upon outgrowth at the PMID:10209025
- HTA1: reduction of function, classical genetics PMID:17724083
- TPK2: overexpression, systematic mutation set, UV (80J/m2), exacerbates toxicity PMID:27693355
- VPS52: null, homozygous diploid, competitive growth, UV irradiation (288 J/cm2) PMID:16738548
- RCF1 (respiratory supercomplex assembly factor RCF1): null, homozygous diploid, competitive growth, moderate sensitivity, two relative fitness ratios below 0.92 PMID:12149442
- VPS63: null, homozygous diploid, competitive growth, high sensitivity, three or more relative fitness ratios below 0.92 PMID:12149442
- MRPL16 (mitochondrial 54S ribosomal protein uL16m MRPL16): null, homozygous diploid, competitive growth, weak sensitivity, one relative fitness ratio below 0.92 PMID:12149442
- URE2 (glutathione peroxidase): overexpression, systematic mutation set, UV (80J/m2), exacerbates toxicity PMID:27693355
- MEC3: null, homozygous diploid, systematic mutation set, UV irradiation (200 J/m2) PMID:12077312; null, homozygous diploid, competitive growth, sensitive to both UVB and UVC irradiation PMID:11606770; null, homozygous diploid, systematic mutation set, UV irradiation (100 J/m2), moderate growth defect PMID:16729036; 1 more
- YTA7: null, homozygous diploid, competitive growth, UV irradiation (288 J/cm2) PMID:16738548; overexpression, systematic mutation set, UV (80J/m2), exacerbates toxicity PMID:27693355
- RAD59: null, homozygous diploid, systematic mutation set, UV irradiation (200 J/m2) PMID:12077312; null, homozygous diploid, competitive growth, sensitive to both UVB and UVC irradiation PMID:11606770
- SSL2: reduction of function, classical genetics PMID:1318786; reduction of function, classical genetics PMID:1333609
- MHP1: overexpression, systematic mutation set, UV (80J/m2), exacerbates toxicity PMID:27693355
- MRP49: null, homozygous diploid, competitive growth, moderate sensitivity, two relative fitness ratios below 0.92 PMID:12149442
- AIM34: null, homozygous diploid, competitive growth, moderate sensitivity, two relative fitness ratios below 0.92 PMID:12149442
- SMC6: conditional, classical genetics, UV irradiation (40 J/m2) | semi-permissive temperature (30°C PMID:15010319; conditional, classical genetics, permissive temperature (25°C), slight increase in sensitivity PMID:15793567
- MSS116: null, homozygous diploid, competitive growth, weak sensitivity, one relative fitness ratio below 0.92 PMID:12149442
- YMR304C-A: null, homozygous diploid, competitive growth, moderate sensitivity, two relative fitness ratios below 0.92 PMID:12149442
- MBP1: overexpression, systematic mutation set, UV (80J/m2), exacerbates toxicity PMID:27693355
- ULP1: conditional, classical genetics, permissive temperature, moderate UV sensitivity compared to wt PMID:15169880
- CTF4: null, homozygous diploid, systematic mutation set, UV irradiation (100 J/m2), moderate growth defect PMID:16729036
- PUS4 (pseudouridine synthase PUS4): overexpression, systematic mutation set, UV (80J/m2), exacerbates toxicity PMID:27693355
- PHR1: unspecified, homozygous diploid, mutant does not exhibit photorepair of UV-induced mitochondrial DNA damage PMID:7000754
- USA1: null, homozygous diploid, competitive growth, moderate sensitivity, two relative fitness ratios below 0.92 PMID:12149442
- YND1: overexpression, systematic mutation set, UV (80J/m2), exacerbates toxicity PMID:27693355
- VTS1: overexpression, systematic mutation set, UV (80J/m2), exacerbates toxicity PMID:27693355
- MSI1: null, classical genetics PMID:9927445; null, homozygous diploid, competitive growth, moderate sensitivity, two relative fitness ratios below 0.92 PMID:12149442
- CHO2: overexpression, systematic mutation set, UV (80J/m2), exacerbates toxicity PMID:27693355
- YAP1: null, homozygous diploid, competitive growth, UV irradiation (288 J/cm2) PMID:16738548; null, homozygous diploid, competitive growth, moderate sensitivity, two relative fitness ratios below 0.92 PMID:12149442
- VPS30: null, homozygous diploid, competitive growth, weak sensitivity, one relative fitness ratio below 0.92 PMID:12149442
- SUM1: overexpression, systematic mutation set, UV (80J/m2), exacerbates toxicity PMID:27693355
- UBX2: null, homozygous diploid, competitive growth, weak sensitivity, one relative fitness ratio below 0.92 PMID:12149442
- KAR9: overexpression, systematic mutation set, UV (80J/m2), exacerbates toxicity PMID:27693355
- RTT103: null, classical genetics, 64 J/m2 PMID:22355353
- RTK1 (putative serine/threonine protein kinase RTK1): overexpression, systematic mutation set, UV (80J/m2), exacerbates toxicity PMID:27693355
- MKK1: activation, classical genetics PMID:21143561
- MCD1: conditional, classical genetics, permissive temperature (25°C), increased sensitivity to 50 J/m2 UV PMID:9491073
- YML083C: overexpression, systematic mutation set, UV (80J/m2), exacerbates toxicity PMID:27693355
- IRE1: overexpression, systematic mutation set, UV (80J/m2), exacerbates toxicity PMID:27693355
- PEX34: overexpression, systematic mutation set, UV (80J/m2), exacerbates toxicity PMID:27693355
- YIM1: null, homozygous diploid, systematic mutation set, UV irradiation (200 J/m2) PMID:12077312
- SUB1: null, homozygous diploid, competitive growth, weak sensitivity, one relative fitness ratio below 0.92 PMID:12149442
- RRP6: null, classical genetics, defective in repair of UV-induced cyclobutane pyrimidine dimers PMID:15489286
- VPS27: null, homozygous diploid, competitive growth, UV irradiation (288 J/cm2) PMID:16738548; overexpression, systematic mutation set, UV (80J/m2), exacerbates toxicity PMID:27693355
- NUP120: null, homozygous diploid, systematic mutation set, UV irradiation (100 J/m2), moderate growth defect PMID:16729036
- THI7: overexpression, systematic mutation set, UV (80J/m2), exacerbates toxicity PMID:27693355
- NDC1: overexpression, systematic mutation set, UV (80J/m2), exacerbates toxicity PMID:27693355
- TRM44: overexpression, systematic mutation set, UV (80J/m2), exacerbates toxicity PMID:27693355
- FRT2: null, homozygous diploid, competitive growth, weak sensitivity, one relative fitness ratio below 0.92 PMID:12149442
- SLX8: null, homozygous diploid, systematic mutation set, UV irradiation (100 J/m2), moderate growth defect PMID:16729036; null, systematic mutation set, UV irradiation (100 J/m2) PMID:17848550; null, classical genetics, UV irradiation (100 J/m2) PMID:19270524
- SEC22: null, homozygous diploid, competitive growth, UV irradiation (288 J/cm2) PMID:16738548
- DDI1: null, classical genetics, UV (5-100J/m2), mild sensitivity based on survival rates; synergistic defect when combined with a wss1 null PMID:31902667
- RVS161: null, homozygous diploid, competitive growth, moderate sensitivity, two relative fitness ratios below 0.92 PMID:12149442
- YAT1: null, homozygous diploid, competitive growth, moderate sensitivity, two relative fitness ratios below 0.92 PMID:12149442
- RRN10: null, systematic mutation set, UV irradiation (254 nm) PMID:15469827
- SRO9: null, homozygous diploid, competitive growth, high sensitivity, three or more relative fitness ratios below 0.92 PMID:12149442
- MSW1: null, homozygous diploid, competitive growth, UV irradiation (288 J/cm2) PMID:16738548
- ARD1: null, homozygous diploid, competitive growth, high sensitivity, three or more relative fitness ratios below 0.92 PMID:12149442
- RAD55: reduction of function, classical genetics PMID:80746; null, homozygous diploid, systematic mutation set, UV irradiation (200 J/m2) PMID:12077312; null, homozygous diploid, competitive growth, sensitive to both UVB and UVC irradiation PMID:11606770; 2 more
- PEP12: null, homozygous diploid, competitive growth, moderate sensitivity, two relative fitness ratios below 0.92 PMID:12149442
- ALR1 (Mg(2+) transporter ALR1): overexpression, systematic mutation set, UV (80J/m2), exacerbates toxicity PMID:27693355
- YPL062W: null, homozygous diploid, competitive growth, UV irradiation (288 J/cm2) PMID:16738548
- PEP7: null, systematic mutation set, UV irradiation (254 nm) PMID:15469827
- GEP4: null, homozygous diploid, systematic mutation set, UV irradiation (100 J/m2), moderate growth defect PMID:16729036
- VRL1: null, homozygous diploid, competitive growth, moderate sensitivity, two relative fitness ratios below 0.92 PMID:12149442
- HXT2: null, homozygous diploid, competitive growth, weak sensitivity, one relative fitness ratio below 0.92 PMID:12149442
- LSM1: null, homozygous diploid, competitive growth, sensitive to both UVB and UVC irradiation PMID:11606770
- RAD33: null, classical genetics PMID:12149442; null, homozygous diploid, competitive growth, high sensitivity, three or more relative fitness ratios below 0.92 PMID:12149442
- ICS2: overexpression, systematic mutation set, UV (80J/m2), exacerbates toxicity PMID:27693355
- GCN5: null, classical genetics PMID:23925126
- WHI5: null, homozygous diploid, competitive growth, weak sensitivity, one relative fitness ratio below 0.92 PMID:12149442; overexpression, systematic mutation set, UV (80J/m2), exacerbates toxicity PMID:27693355
- SNF2: null, homozygous diploid, competitive growth, sensitive to both UVB and UVC irradiation PMID:11606770; null, classical genetics PMID:16024655; null, homozygous diploid, systematic mutation set, UV irradiation (100 J/m2), strong growth defect PMID:16729036
- MAC1: overexpression, systematic mutation set, UV (80J/m2), exacerbates toxicity PMID:27693355
- MRN1: overexpression, systematic mutation set, UV (80J/m2), exacerbates toxicity PMID:27693355
- SAP4: null, homozygous diploid, competitive growth, moderate sensitivity, two relative fitness ratios below 0.92 PMID:12149442
- YER188W: null, homozygous diploid, competitive growth, weak sensitivity, one relative fitness ratio below 0.92 PMID:12149442
- KAP120: overexpression, systematic mutation set, UV (80J/m2), exacerbates toxicity PMID:27693355
- SOL1: overexpression, systematic mutation set, UV (80J/m2), exacerbates toxicity PMID:27693355
- NFI1: overexpression, systematic mutation set, UV (80J/m2), exacerbates toxicity PMID:27693355
- FTH1 (Fth1p): null, homozygous diploid, competitive growth, UV irradiation (288 J/cm2) PMID:16738548
- SCD5: overexpression, systematic mutation set, UV (80J/m2), exacerbates toxicity PMID:27693355
- GAL80: null, homozygous diploid, competitive growth, weak sensitivity, one relative fitness ratio below 0.92 PMID:12149442
- YLR152C: overexpression, systematic mutation set, UV (80J/m2), exacerbates toxicity PMID:27693355
- ALG8: overexpression, systematic mutation set, UV (80J/m2), exacerbates toxicity PMID:27693355
- AEP2: null, homozygous diploid, competitive growth, UV irradiation (288 J/cm2) PMID:16738548
- HRP1: overexpression, systematic mutation set, UV (80J/m2), exacerbates toxicity PMID:27693355
- PDR3: overexpression, systematic mutation set, UV (80J/m2), exacerbates toxicity PMID:27693355
- HEH2: overexpression, systematic mutation set, UV (80J/m2), exacerbates toxicity PMID:27693355
- CNE1: null, homozygous diploid, competitive growth, UV irradiation (288 J/cm2) PMID:16738548
- CTR1: null, homozygous diploid, competitive growth, weak sensitivity, one relative fitness ratio below 0.92 PMID:12149442
- CCH1: null, classical genetics, UV irradiation (254 nm, 10mW/cm2) PMID:24056073
- PDE2: overexpression, systematic mutation set, UV (80J/m2), exacerbates toxicity PMID:27693355
- AMN1: overexpression, systematic mutation set, UV (80J/m2), exacerbates toxicity PMID:27693355
- UPS1: null, classical genetics, UVC (24-240J/m2), increased sensitivity to UVC; growth inhibition and differences relative to wt increase with increas PMID:37222845
- YBR174C: null, homozygous diploid, competitive growth, high sensitivity, three or more relative fitness ratios below 0.92 PMID:12149442
- TRM11: overexpression, systematic mutation set, UV (80J/m2), exacerbates toxicity PMID:27693355
- TDA5: null, homozygous diploid, systematic mutation set, UV irradiation (200 J/m2) PMID:12077312
- SAC1: null, homozygous diploid, competitive growth, weak sensitivity, one relative fitness ratio below 0.92 PMID:12149442; null, systematic mutation set, UV irradiation (254 nm) PMID:15469827
- RAD23: null, classical genetics PMID:8246991; null, homozygous diploid, competitive growth, sensitive to both UVB and UVC irradiation PMID:11606770; null, homozygous diploid, systematic mutation set, UV irradiation (100 J/m2), moderate growth defect PMID:16729036; 2 more
- MNR2: overexpression, systematic mutation set, UV (80J/m2), exacerbates toxicity PMID:27693355
- SPO77 (Spo77p): overexpression, systematic mutation set, UV (80J/m2), exacerbates toxicity PMID:27693355
- YDR249C: overexpression, systematic mutation set, UV (80J/m2), exacerbates toxicity PMID:27693355
- SFB3: overexpression, systematic mutation set, UV (80J/m2), exacerbates toxicity PMID:27693355
- HDA1: reduction of function, classical genetics PMID:38705392
- LGE1: null, homozygous diploid PMID:12149442; null, homozygous diploid, competitive growth, high sensitivity, three or more relative fitness ratios below 0.92 PMID:12149442
- MSD1: null, homozygous diploid, competitive growth, UV irradiation (288 J/cm2) PMID:16738548
- MSS18: null, homozygous diploid, competitive growth, moderate sensitivity, two relative fitness ratios below 0.92 PMID:12149442
- COM2: overexpression, systematic mutation set, UV (80J/m2), exacerbates toxicity PMID:27693355
- DOA1: null, classical genetics PMID:12149442; null, homozygous diploid, competitive growth, high sensitivity, three or more relative fitness ratios below 0.92 PMID:12149442
- DIP5: null, homozygous diploid, competitive growth, UV irradiation (288 J/cm2) PMID:16738548
- TEL1: overexpression, classical genetics, dose-dependent decrease in viability with 20-90 J/m2 PMID:11707419; overexpression, classical genetics, alpha-factor block release, slows entry and progression through S phase at 40 J/m2 UV PMID:11707419
- RMD8: overexpression, systematic mutation set, UV (80J/m2), exacerbates toxicity PMID:27693355
- CHS3: null, heterozygous diploid, sensitive to all doses PMID:18245329
- YML034C-A: null, homozygous diploid, competitive growth, weak sensitivity, one relative fitness ratio below 0.92 PMID:12149442
- SAE2: null, homozygous diploid, systematic mutation set, UV irradiation (200 J/m2) PMID:12077312; null, homozygous diploid, competitive growth, sensitive to both UVB and UVC irradiation PMID:11606770
- RFA1: reduction of function, classical genetics PMID:7969128; conditional, classical genetics, UV (75J/m2) | permissive temperature (26°C), 30-fold reduction in survival rate relative to wt PMID:9539419; conditional, classical genetics, UV (75J/m2) | permissive temperature (26°C), 2-fold reduction in survival rate relative to wt PMID:9539419; 14 more
- NCS2: null, homozygous diploid, competitive growth, UV irradiation (288 J/cm2) PMID:16738548
- MNL2: overexpression, systematic mutation set, UV (80J/m2), exacerbates toxicity PMID:27693355
- SLM5: null, homozygous diploid, competitive growth, UV irradiation (288 J/cm2) PMID:16738548
- GEP5: null, homozygous diploid, competitive growth, weak sensitivity, one relative fitness ratio below 0.92 PMID:12149442
- POL31: conditional, classical genetics, 90 J/m2 PMID:7567461
- APM2: null, homozygous diploid, competitive growth, moderate sensitivity, two relative fitness ratios below 0.92 PMID:12149442
- RAP1: overexpression, systematic mutation set, UV (80J/m2), exacerbates toxicity PMID:27693355
- RRT16: overexpression, systematic mutation set, UV (80J/m2), exacerbates toxicity PMID:27693355
- KAP122: overexpression, systematic mutation set, UV (80J/m2), exacerbates toxicity PMID:27693355
- HRD1: overexpression, systematic mutation set, UV (80J/m2), exacerbates toxicity PMID:27693355
- UME6: null, homozygous diploid, competitive growth, UV irradiation (288 J/cm2) PMID:16738548
- SMA2: overexpression, systematic mutation set, UV (80J/m2), exacerbates toxicity PMID:27693355
- RAD50: reduction of function, classical genetics PMID:80746; reduction of function, classical genetics PMID:4606119; null, homozygous diploid, competitive growth, high sensitivity, three or more relative fitness ratios below 0.92 PMID:12149442; 2 more
- SLG1: overexpression, systematic mutation set, UV (80J/m2), exacerbates toxicity PMID:27693355
- SPC72: overexpression, systematic mutation set, UV (80J/m2), exacerbates toxicity PMID:27693355
- YLR111W (uncharacterized protein): null, homozygous diploid, competitive growth, UV irradiation (288 J/cm2) PMID:16738548
- DNL4: overexpression, systematic mutation set, UV (80J/m2), exacerbates toxicity PMID:27693355
- IRC4: null, homozygous diploid, competitive growth, UV irradiation (288 J/cm2) PMID:16738548
- MMS2: null, homozygous diploid, competitive growth, sensitive to both UVB and UVC irradiation PMID:11606770; null, homozygous diploid, competitive growth, high sensitivity, three or more relative fitness ratios below 0.92 PMID:12149442; null, classical genetics PMID:17785441; 1 more
- STE4: overexpression, systematic mutation set, UV (80J/m2), exacerbates toxicity PMID:27693355
- UBP11 (ubiquitin-specific protease UBP11): overexpression, systematic mutation set, UV (80J/m2), exacerbates toxicity PMID:27693355
- SNF6: null, systematic mutation set, UV irradiation (254 nm) PMID:15469827
- IES2: null, homozygous diploid, competitive growth, UV irradiation (288 J/cm2) PMID:16738548
- HOF1 (formin-binding protein HOF1): overexpression, systematic mutation set, UV (80J/m2), exacerbates toxicity PMID:27693355
- MLP1: null, classical genetics PMID:8483450
- SPO19: overexpression, systematic mutation set, UV (80J/m2), exacerbates toxicity PMID:27693355
- URC2: overexpression, systematic mutation set, UV (80J/m2), exacerbates toxicity PMID:27693355
- KIP1: overexpression, systematic mutation set, UV (80J/m2), exacerbates toxicity PMID:27693355
- ERG11: overexpression, systematic mutation set, UV (80J/m2), exacerbates toxicity PMID:27693355
- CLN3: null, homozygous diploid, competitive growth, UV irradiation (288 J/cm2) PMID:16738548; overexpression, systematic mutation set, UV (80J/m2), exacerbates toxicity PMID:27693355
- RAD18: reduction of function, classical genetics PMID:80746; reduction of function, classical genetics, sensitive PMID:368573; unspecified, classical genetics PMID:4606119; 7 more
- SOK2: null, homozygous diploid, competitive growth, weak sensitivity, one relative fitness ratio below 0.92 PMID:12149442
- BEM4: null, systematic mutation set, UV irradiation (254 nm) PMID:15469827
- YET3: null, systematic mutation set, UV irradiation (254 nm) PMID:15469827
- SEC23: overexpression, systematic mutation set, UV (80J/m2), exacerbates toxicity PMID:27693355
- PRE2: reduction of function, classical genetics PMID:12940990
- GOS1 (Gos1p): null, homozygous diploid, competitive growth, weak sensitivity, one relative fitness ratio below 0.92 PMID:12149442
- YPL035C: null, homozygous diploid, competitive growth, moderate sensitivity, two relative fitness ratios below 0.92 PMID:12149442
- CSI2 (Csi2p): overexpression, systematic mutation set, UV (80J/m2), exacerbates toxicity PMID:27693355
- SIZ1: null, homozygous diploid, competitive growth, high sensitivity, three or more relative fitness ratios below 0.92 PMID:12149442
- BDF1: overexpression, systematic mutation set, UV (80J/m2), exacerbates toxicity PMID:27693355
- YCK1: overexpression, systematic mutation set, UV (80J/m2), exacerbates toxicity PMID:27693355
- DMA1: overexpression, systematic mutation set, UV (80J/m2), exacerbates toxicity PMID:27693355
- ATP7: null, homozygous diploid, competitive growth, weak sensitivity, one relative fitness ratio below 0.92 PMID:12149442
- SIL1: overexpression, systematic mutation set, UV (80J/m2), exacerbates toxicity PMID:27693355
- UBI4: null, homozygous diploid, competitive growth, high sensitivity, three or more relative fitness ratios below 0.92 PMID:12149442
- ERP2: null, homozygous diploid, competitive growth, weak sensitivity, one relative fitness ratio below 0.92 PMID:12149442
- RAD27: null, classical genetics PMID:7814325; null, classical genetics PMID:26545110; overexpression, classical genetics, UV-C (10J/m2), increase in sensitivity to DNA damaging agents including UV-C PMID:28704715
- ATP15: null, homozygous diploid, competitive growth, weak sensitivity, one relative fitness ratio below 0.92 PMID:12149442

Phenotype: UV resistance: decreased
The level of resistance to ultraviolet radiation.
Child terms with annotated genes: UV resistance: decreased (trioxsalen) (9); UV resistance: decreased (methoxsalen) (1); UV resistance: decreased (radicicol) (1)
